Organism: Homo sapiens
Source: DisGeNET, all sources
Class: Disease or Syndrome

Score below 0.1, mostly text-mined (80):
- SMUG1 (single-strand-selective monofunctional uracil-DNA glycosylase 1)
- IL10 (interleukin 10)
- IL2 (interleukin 2)
- CRP (C-reactive protein)
- IL33 (interleukin 33)
- ANXA11 (annexin A11)
- LTF (lactotransferrin)
- CCL18 (C-C motif chemokine ligand 18)
- TGFB1 (transforming growth factor beta 1)
- CLDN7 (claudin 7)
- ESR1 (estrogen receptor 1)
- IFNA1 (interferon alpha 1)
- IFNA13 (interferon alpha 13)
- IFNG (interferon gamma)
- IL1B (interleukin 1 beta)
- IL4 (interleukin 4)
- IL6 (interleukin 6)
- IL13 (interleukin 13)
- LGALS3 (galectin 3)
- VEGFA (vascular endothelial growth factor A)
- KNTC1 (kinetochore associated 1)
- POSTN (periostin)
- AICDA (activation induced cytidine deaminase)
- IL21 (interleukin 21)
- ACR (acrosin)
- ACTB (actin beta)
- ADA (adenosine deaminase)
- ALK (ALK receptor tyrosine kinase)
- PRDM1 (PR/SET domain 1)
- CXCR5 (C-X-C motif chemokine receptor 5)
- BRAF (B-Raf proto-oncogene, serine/threonine kinase)
- CD19 (CD19 molecule)
- MS4A1 (membrane spanning 4-domains A1)
- CD27 (CD27 molecule)
- CD38 (CD38 molecule)
- CD40 (CD40 molecule)
- CCR8 (C-C motif chemokine receptor 8)
- DOCK3 (dedicator of cytokinesis 3)
- ENO1 (enolase 1)
- GBP1 (guanylate binding protein 1)
- NR3C1 (nuclear receptor subfamily 3 group C member 1)
- GZMA (granzyme A)
- IFN1@ (interferon, type 1, cluster)
- IGHG3 (immunoglobulin heavy constant gamma 3 (G3m marker))
- IL1A (interleukin 1 alpha)
- IL5 (interleukin 5)
- MPO (myeloperoxidase)
- NR4A2 (nuclear receptor subfamily 4 group A member 2)
- PEBP1 (phosphatidylethanolamine binding protein 1)
- PHB1 (prohibitin 1)
- PKD1 (polycystin 1, transient receptor potential channel interacting)
- PLA2G1B (phospholipase A2 group IB)
- MED1 (mediator complex subunit 1)
- PPBP (pro-platelet basic protein)
- ROS1 (ROS proto-oncogene 1, receptor tyrosine kinase)
- SDC1 (syndecan 1)
- SLAMF1 (signaling lymphocytic activation molecule family member 1)
- SLPI (secretory leukocyte peptidase inhibitor)
- THBS1 (thrombospondin 1)
- TNF (tumor necrosis factor)
- YWHAZ (tyrosine 3-monooxygenase/tryptophan 5-monooxygenase activation protein zeta)
- MARCO (macrophage receptor with collagenous structure)
- TNFSF13 (TNF superfamily member 13)
- GDF15 (growth differentiation factor 15)
- TNFSF13B (TNF superfamily member 13b)
- BTG3 (BTG anti-proliferation factor 3)
- PLA2R1 (phospholipase A2 receptor 1)
- IL22 (interleukin 22)
- F11R (F11 receptor)
- FOXP3 (forkhead box P3)
- TLR7 (toll like receptor 7)
- LSR (lipolysis stimulated lipoprotein receptor)
- KRT20 (keratin 20)
- SLAMF7 (SLAM family member 7)
- COL18A1 (collagen type XVIII alpha 1 chain)
- FGFBP2 (fibroblast growth factor binding protein 2)
- TRIM63 (tripartite motif containing 63)
- HT (Hashimoto thyroiditis)
- PLB1 (phospholipase B1)
- POTEF (POTE ankyrin domain family member F)

Disease: Immunoglobulin G4-Related Disease
UMLS: C4087124
